# asexual sporulation

Organism: Aspergillus nidulans FGSC A4
Source: Gene Ontology annotations
Aspect: biological process
Evidence codes: IMP mutant phenotype

The formation of spores derived from the products of an asexual cell division. Examples of this process are found in bacteria and fungi.

Genes annotated directly (3):
- ANIA_00453 (protein pclA): acts upstream of or within, IMP PMID:11359914
- flbA (developmental regulator FlbA): acts upstream of or within, IMP PMID:9305634
- napA: acts upstream of or within, IMP PMID:23154967

Further genes annotated to more specific terms (66):
abaA ace1 ANIA_00082 ANIA_01037 ANIA_01267 ANIA_04570 ANIA_04706 ANIA_05028 ANIA_05046 ANIA_05660 ANIA_06037 ANIA_06731 ANIA_08021 ANIA_08129 ANIA_08261 ANIA_08751 ANIA_08842 ANIA_08853 ANIA_10456 ANIA_10635 apsA brlA bud32 cbf5 cch1
chsA chsB chsC chsD csmA csmB cyaA dewA dop1 esdC fadA flbB flbC flbD flbE fluG ganB glfB gpgA hymA ivoA lreA medA nudF phoB
pkaA plkA ppoA rasA rgsA rodA sfaD srrA sskA stuA tcsA tmpA velB vosA wetA yA

Identifier: GO:0030436
Synonyms: asexual reproductive sporulation; asexual spore formation; mitotic spore formation; mitotic sporulation
Parent terms: is a developmental process involved in reproduction; is a asexual reproduction; is a sporulation
Child terms with annotated genes: asexual spore wall assembly (3); asexual sporulation resulting in formation of a cellular spore (19); conidium formation (47)
